Ambiguous genitalia, female
Homo sapiens, Enrichr library DisGeNET

Set type: genes associated with a disease
Resource: https://www.disgenet.org

Genes (9):
WT1, CYP19A1, TNXB, POR, CYP11B1, HSD3B2, MKS1, TBX15, SRY
